# Stickler syndrome

Organism: Homo sapiens
Source: GenCC gene-disease validity submissions

Genes (5):
- BMP4 (bone morphogenetic protein 4): moderate (autosomal recessive, Genomics England PanelApp) PMID:25663169 PMID:30362103
- COL9A2 (collagen type IX alpha 2 chain): limited (autosomal recessive, ClinGen) PMID:15710493 PMID:15802199
- COL9A3 (collagen type IX alpha 3 chain): limited (autosomal recessive, Ambry Genetics); definitive (autosomal recessive, ClinGen) PMID:15802199 PMID:18448257; strong (autosomal recessive, Genomics England PanelApp) PMID:24273071 PMID:30450842
- LOXL3 (lysyl oxidase like 3): limited (autosomal recessive, Ambry Genetics); moderate (autosomal recessive, Genomics England PanelApp) PMID:25663169; moderate (autosomal recessive, PanelApp Australia) PMID:25663169 PMID:30362103
- LRP2 (LDL receptor related protein 2): moderate (autosomal dominant, Genomics England PanelApp) PMID:23992033

Identifier: MONDO:0019354
